# Limited neck flexion

Organism: Homo sapiens
Source: Human Phenotype Ontology gene annotations

Reduced ability to lower the chin towards the chest by bending the neck.

Genes with this phenotype in their diseases (5):
- HSPB8 (heat shock protein family B (small) member 8): myopathy, myofibrillar, 13, with rimmed vacuoles (OMIM:621078, 1/1)
- MYH7 (myosin heavy chain 7): Classic multiminicore myopathy (ORPHA:324604, frequent)
- FHL1 (four and a half LIM domains 1): X-linked myopathy with postural muscle atrophy (OMIM:300696, 9/9)
- TTN (titin): Classic multiminicore myopathy (ORPHA:324604, frequent)
- SELENON (selenoprotein N): rigid spine muscular dystrophy 1 (OMIM:602771); Classic multiminicore myopathy (ORPHA:324604, frequent)

Identifier: HP:0005991
Synonyms: Limited cervical flexion; Limited neck flexibility
Parent terms: is a Limitation of neck motion
